OMIM Gene-Disease Associations
Organism: Homo sapiens
Source: Harmonizome
Disease- or phenotype-causing gene mutations for heritable human diseases or phenotypes curated from biomedical publications

NRAS (noonan syndrome 6)
C4A (c4a deficiency)
CCDC88C (?spinocerebellar ataxia 40)
DMP1 (hypophosphatemic rickets, ar)
ENTPD1 (spastic paraplegia 64)
IH (hemihypertrophy; Overgrowth of only one side of the body. (Human Phenotype Ontology, HP_0001528))
KRT74 (hypotrichosis 3)
NPHP4 (nephronophthisis 4)
CLRN1 (retinitis pigmentosa 61)
KIFBP (goldberg-shprintzen megacolon syndrome)
ATP7A (menkes disease; OMIM mapping confirmed by DO. [SN]. (Human Disease Ontology, DOID_1838))
GNMT (glycine n-methyltransferase deficiency)
F9 ({warfarin sensitivity})
NKX2-5 (tetrology of fallot)
KIF7 (joubert syndrome 12)
FGFR3 (achondroplasia; An osteochondrodysplasia that results_in dwarfism which has_material_basis_in abnormal ossification of cartilage in located_in long bone. (Human Disease Ontology, DOID_4480))
CPLANE1 (joubert syndrome 17)
APCDD1 (hypotrichosis 1)
RAF1 (noonan syndrome 5)
BCHE (apnea, postanesthetic)
CEP41 (joubert syndrome 15)
HBA1 (methemoglobinemias, alpha-)
PTEN (bannayan-riley-ruvalcaba syndrome; OMIM mapping confirmed by DO. [SN]. (Human Disease Ontology, DOID_0050657))
OFD1 (joubert syndrome 10)
RGR (retinitis pigmentosa 44)
F9 (hemophilia b; An inherited blood coagulation disease that has_material_basis_in Factor IX deficiency, which makes coagulation much more prolonged. The disease is inherited as an X-linked recessive trait. (Human Disease Ontology, DOID_12259))
HMOX1 (heme oxygenase-1 deficiency)
LGV2 ([longevity 2])
ELOVL4 (stargardt disease 3)
RGS9, RGS9BP (bradyopsia)
